LINC01476
Homo sapiens, Enrichr library lncHUB lncRNA Co-Expression

Set type: genes whose expression correlates most with the named gene across public RNA-seq samples
Resource: https://amp.pharm.mssm.edu/lnchub/

Genes (100):
ADAM11, AK5, ATP2B2, BSN, C11orf87, CA11, CABP1, CACNG3, CACNG8, CALM3, CAMK2A, CAMKV, CCK, CDK15, CELF5, CHD5, CHN1, CNKSR2, CPNE6, CREG2, CYP46A1, DDN, DIRAS2, DLG4, DLGAP3,
DNAJC6, DNM1, ELMOD1, ENC1, ERC2, FBXL16, FRMPD4, GABRA1, GABRA4, GABRA5, GNG3, GRIN1, GRIN2B, HIPK4, HPCAL4, HSD17B1, HTR2A, HTR5A, KCNA2, KCNJ4, KCNJ9, KCNS2, KCNV1, KIAA0513, KIF5A,
MAGEE1, MAP1A, MAST3, MCHR2, MYT1L, NAPB, NCDN, NCS1, NEUROD6, NPTXR, NRGN, OR14I1, PACSIN1, PHF24, PHYHIP, PNMA8C, PRAMEF17, PRKAR1B, PRKCG, PRRT2, PTPN5, RAB3A, RAPGEF4, RBFOX1, RFPL1,
RGS7BP, RIMS3, SCN2A, SCN2B, SCN8A, SH3GL2, SLC12A5, SLC17A7, SLC30A3, SLC4A10, SLC6A7, SMIM43, SNAP25, SNCB, STX1B, SULT4A1, SV2B, SVOP, SYN1, SYN2, SYT1, SYT16, TAFA1, TBR1, VSNL1
